Organism: Homo sapiens
Source: Harmonizome dataset Pathway Commons Protein-Protein Interactions
Set type: interacting protein
Association: protein-protein associations from low-throughput or high-throughput protein-protein interaction data
Measurement: association by data aggregation

Genes (1):
UTP14A

Gene set: PSG1
pregnancy specific beta-1-glycoprotein 1. The human placenta is a multihormonal endocrine organ that produces hormones, enzymes, and other molecules that support fetal survival and development. Pregnancy-specific beta-1-glycoprotein (PSBG, PSG) is a major product of the syncytiotrophoblast, reaching concentrations of 100 to 290 mg/l at term in the serum of pregnant women (Horne et al., 1976 [PubMed 971765]). PSG is a member of the immunoglobulin (Ig) superfamily (Watanabe and Chou, 1988 [PubMed 3257488]; Streydio et al., 1988 [PubMed 3260773]).[supplied by OMIM, Oct 2009] (NCBI Entrez Gene Database, 5669)
Link: http://www.ncbi.nlm.nih.gov/gene/5669
